positive regulation of urine volume
Sus scrofa, Gene Ontology annotations

Any process that increases the amount of urine excreted from the body over a unit of time.

Identifier: GO:0035810
Synonyms: elevation of urinary volume; increase in urine flow
Parent terms: is a regulation of urine volume
Aspect: biological process
Evidence codes: ISS sequence or structural similarity

Genes annotated directly (1):
- HAS2 (hyaluronan synthase 2): involved in, ISS
